Organism: Homo sapiens
Source: GenCC gene-disease validity submissions

Genes (2):
- CHRNG (cholinergic receptor nicotinic gamma subunit): strong (autosomal recessive, Ambry Genetics); supportive (autosomal recessive, Orphanet) PMID:22167768; definitive (autosomal recessive, G2P) PMID:16826520
- MYH3 (myosin heavy chain 3): supportive (autosomal recessive, Orphanet) PMID:29805041

Disease: autosomal recessive multiple pterygium syndrome
Identifier: MONDO:0009926
